# ZNF280A (zinc finger protein 280A)

Organism: Homo sapiens
Source: TransmiR v3, ChIP-seq

Level 1: binding at a predicted promoter (3):
hsa-mir-12127, hsa-mir-12136, hsa-mir-8089
